# intracranial aneurysm

Organism: Drosophila melanogaster
Source: Alliance of Genome Resources disease annotations
Evidence codes: IEA electronic annotation

Abnormal outpouching in the wall of intracranial blood vessels. Most common are the saccular (berry) aneurysms located at branch points in CIRCLE OF WILLIS at the base of the brain. Vessel rupture results in SUBARACHNOID HEMORRHAGE or INTRACRANIAL HEMORRHAGES. Giant aneurysms (>2.5 cm in diameter) may compress adjacent structures, including the OCULOMOTOR NERVE. (From Adams et al., Principles of Neurology, 6th ed, p841)

Associated genes (12):
- Ccn (Ccn): marker via orthology, IEA based on Ccn1 (Rno)
- CG43102 (uncharacterized protein): implicated via orthology, IEA based on arhgef17 (Dre)
- CtsB (Cathepsin B): marker via orthology, IEA based on CTSB (Hsa), Ctsb (Rno)
- CtsL2 (Cathepsin L2): marker via orthology, IEA based on CTSS (Hsa)
- CtsL3 (Cathepsin L3): marker via orthology, IEA based on CTSS (Hsa)
- dar1 (dendritic arbor reduction 1): marker via orthology, IEA based on KLF5 (Hsa)
- Mmp2 (Matrix metalloproteinase 2): marker via orthology, IEA based on MMP14 (Hsa)
- Nos (Nitric oxide synthase): marker via orthology, IEA based on Nos3 (Rno)
- Pkd2 (Polycystic kidney disease 2): implicated via orthology, IEA based on PKD2 (Hsa)
- Sox15 (Sox box protein 15): marker via orthology, IEA based on SOX17 (Hsa) | implicated via orthology, IEA based on SOX17 (Hsa)
- Timp (Tissue inhibitor of metalloproteases): marker via orthology, IEA based on Timp1 (Rno), Timp2 (Rno)
- trr (trithorax-related): implicated via orthology, IEA based on KMT2D (Hsa)

Identifier: DOID:10941
Synonyms: Anterior Cerebral Artery Aneurysm; Anterior Communicating Artery Aneurysm; Basilar Artery Aneurysm; basilar artery aneurysms; Berry Aneurysm; Berry Aneurysms
Parent terms: is a intracranial arterial disease; is a cerebral arterial disease; is a Aneurysm
